Organism: Homo sapiens
Source: miEAA, MNDR precursor

microRNAs (418):
hsa-mir-523, hsa-mir-1323, hsa-let-7i, hsa-mir-199a-1, hsa-mir-144, hsa-mir-4257, hsa-mir-3940, hsa-mir-504, hsa-mir-378a, hsa-mir-122, hsa-mir-589, hsa-mir-583, hsa-mir-190a, hsa-mir-367, hsa-mir-545, hsa-mir-769, hsa-mir-503, hsa-mir-33b, hsa-mir-524, hsa-mir-130a, hsa-mir-365b, hsa-mir-520d, hsa-mir-15b, hsa-mir-325, hsa-mir-106a,
hsa-mir-141, hsa-mir-495, hsa-mir-765, hsa-mir-718, hsa-mir-552, hsa-mir-378f, hsa-mir-151b, hsa-mir-106b, hsa-mir-617, hsa-mir-147b, hsa-mir-377, hsa-mir-610, hsa-mir-383, hsa-mir-595, hsa-mir-493, hsa-mir-184, hsa-mir-210, hsa-mir-93, hsa-mir-659, hsa-mir-4306, hsa-mir-136, hsa-mir-320c-1, hsa-mir-2861, hsa-mir-431, hsa-mir-95,
hsa-mir-584, hsa-mir-627, hsa-mir-208b, hsa-mir-564, hsa-mir-520b, hsa-mir-150, hsa-mir-154, hsa-mir-455, hsa-mir-451a, hsa-mir-635, hsa-mir-18b, hsa-mir-339, hsa-mir-450b, hsa-mir-518e, hsa-mir-654, hsa-mir-132, hsa-mir-505, hsa-mir-27b, hsa-mir-520a, hsa-mir-1915, hsa-mir-30a, hsa-mir-766, hsa-mir-636, hsa-mir-1234, hsa-mir-127,
hsa-let-7d, hsa-mir-187, hsa-mir-135b, hsa-mir-510, hsa-mir-519b, hsa-mir-378i, hsa-mir-152, hsa-mir-125a, hsa-mir-222, hsa-mir-188, hsa-mir-598, hsa-mir-92b, hsa-mir-323a, hsa-mir-1296, hsa-mir-139, hsa-mir-520e, hsa-mir-429, hsa-mir-146a, hsa-mir-378h, hsa-mir-34a, hsa-mir-224, hsa-mir-499b, hsa-mir-363, hsa-mir-612, hsa-mir-214,
hsa-mir-330, hsa-mir-384, hsa-mir-375, hsa-mir-378b, hsa-mir-1183, hsa-mir-21, hsa-mir-642b, hsa-mir-302b, hsa-mir-603, hsa-mir-600, hsa-mir-744, hsa-mir-195, hsa-mir-374a, hsa-mir-630, hsa-mir-525, hsa-mir-938, hsa-mir-648, hsa-mir-640, hsa-mir-302c, hsa-mir-2355, hsa-mir-621, hsa-mir-615, hsa-mir-1471, hsa-mir-767, hsa-mir-614,
hsa-mir-422a, hsa-mir-335, hsa-mir-34b, hsa-mir-591, hsa-mir-652, hsa-mir-324, hsa-mir-452, hsa-mir-517a, hsa-mir-637, hsa-mir-570, hsa-mir-199b, hsa-mir-331, hsa-mir-337, hsa-mir-758, hsa-mir-323b, hsa-mir-577, hsa-mir-507, hsa-mir-1229, hsa-mir-519c, hsa-mir-18a, hsa-mir-155, hsa-mir-527, hsa-mir-149, hsa-mir-632, hsa-mir-501,
hsa-mir-200b, hsa-mir-421, hsa-mir-137, hsa-mir-346, hsa-mir-616, hsa-mir-126, hsa-mir-518b, hsa-mir-29a, hsa-mir-369, hsa-mir-140, hsa-mir-492, hsa-mir-571, hsa-mir-499a, hsa-mir-96, hsa-mir-1180, hsa-mir-425, hsa-mir-663a, hsa-mir-34c, hsa-mir-202, hsa-mir-20b, hsa-mir-196b, hsa-mir-1207, hsa-mir-98, hsa-mir-448, hsa-mir-661,
hsa-mir-520c, hsa-mir-590, hsa-mir-593, hsa-mir-873, hsa-mir-192, hsa-mir-371a, hsa-mir-320c-2, hsa-mir-143, hsa-mir-526b, hsa-mir-611, hsa-mir-1275, hsa-mir-411, hsa-mir-99a, hsa-mir-942, hsa-mir-145, hsa-mir-624, hsa-mir-1299, hsa-mir-142, hsa-mir-183, hsa-mir-532, hsa-mir-449c, hsa-mir-197, hsa-mir-345, hsa-let-7c, hsa-let-7e,
hsa-mir-302d, hsa-mir-200c, hsa-mir-658, hsa-mir-605, hsa-mir-660, hsa-mir-662, hsa-mir-885, hsa-mir-340, hsa-mir-582, hsa-mir-198, hsa-mir-933, hsa-mir-569, hsa-mir-148a, hsa-mir-181c, hsa-mir-378c, hsa-mir-1179, hsa-mir-30d, hsa-mir-382, hsa-mir-23b, hsa-mir-373, hsa-mir-1228, hsa-mir-619, hsa-mir-874, hsa-mir-498, hsa-mir-518c,
hsa-mir-185, hsa-mir-601, hsa-mir-200a, hsa-mir-190b, hsa-mir-361, hsa-mir-3186, hsa-mir-1258, hsa-mir-100, hsa-mir-10a, hsa-mir-147a, hsa-mir-572, hsa-mir-500a, hsa-mir-17, hsa-mir-409, hsa-mir-1290, hsa-mir-300, hsa-mir-511, hsa-mir-1303, hsa-mir-671, hsa-mir-500b, hsa-mir-633, hsa-mir-548c, hsa-mir-490, hsa-mir-1256, hsa-mir-520h,
hsa-mir-30b, hsa-mir-1247, hsa-mir-520f, hsa-mir-381, hsa-mir-320e, hsa-mir-663b, hsa-mir-944, hsa-mir-485, hsa-mir-297, hsa-mir-212, hsa-mir-451b, hsa-mir-599, hsa-mir-517c, hsa-mir-338, hsa-mir-449a, hsa-mir-497, hsa-mir-296, hsa-mir-342, hsa-mir-362, hsa-mir-193a, hsa-mir-301a, hsa-mir-629, hsa-mir-433, hsa-mir-1305, hsa-mir-487b,
hsa-mir-1301, hsa-mir-432, hsa-mir-30e, hsa-mir-186, hsa-mir-148b, hsa-mir-379, hsa-mir-494, hsa-mir-370, hsa-mir-326, hsa-mir-1236, hsa-mir-519d, hsa-mir-146b, hsa-mir-1827, hsa-mir-223, hsa-mir-29c, hsa-mir-302a, hsa-mir-513c, hsa-mir-596, hsa-mir-1909, hsa-mir-33a, hsa-mir-454, hsa-mir-1246, hsa-mir-935, hsa-let-7g, hsa-mir-1297,
hsa-mir-544b, hsa-mir-567, hsa-mir-506, hsa-let-7b, hsa-mir-491, hsa-mir-28, hsa-mir-1224, hsa-mir-27a, hsa-mir-1245b, hsa-mir-638, hsa-mir-99b, hsa-mir-711, hsa-mir-299, hsa-mir-1271, hsa-mir-204, hsa-mir-625, hsa-mir-134, hsa-mir-922, hsa-mir-1287, hsa-mir-3196, hsa-mir-3151, hsa-mir-1273c, hsa-mir-320a, hsa-mir-181d, hsa-mir-216b,
hsa-mir-544a, hsa-mir-376b, hsa-mir-31, hsa-mir-1249, hsa-mir-19a, hsa-mir-302e, hsa-mir-298, hsa-mir-23a, hsa-mir-205, hsa-mir-592, hsa-mir-1227, hsa-mir-760, hsa-mir-211, hsa-mir-641, hsa-mir-20a, hsa-mir-513b, hsa-mir-215, hsa-mir-628, hsa-mir-561, hsa-mir-302f, hsa-mir-374b, hsa-mir-206, hsa-mir-557, hsa-mir-22, hsa-mir-107,
hsa-mir-574, hsa-mir-3148, hsa-mir-410, hsa-mir-551a, hsa-mir-1293, hsa-mir-488, hsa-mir-217, hsa-mir-372, hsa-mir-647, hsa-mir-378e, hsa-mir-130b, hsa-mir-1202, hsa-mir-522, hsa-mir-668, hsa-mir-1260a, hsa-mir-608, hsa-mir-542, hsa-mir-2110, hsa-mir-518f, hsa-mir-10b, hsa-mir-650, hsa-mir-489, hsa-mir-508, hsa-mir-191, hsa-mir-519e,
hsa-mir-424, hsa-mir-193b, hsa-mir-216a, hsa-mir-708, hsa-mir-199a-2, hsa-mir-675, hsa-mir-484, hsa-mir-657, hsa-mir-1231, hsa-mir-483, hsa-mir-151a, hsa-mir-182, hsa-mir-548b, hsa-mir-378g, hsa-mir-328, hsa-mir-602, hsa-mir-502, hsa-mir-32, hsa-mir-1181, hsa-mir-376c, hsa-mir-1469, hsa-mir-15a, hsa-mir-301b, hsa-mir-1322, hsa-mir-208a,
hsa-mir-642a, hsa-mir-646, hsa-mir-487a, hsa-mir-26b, hsa-mir-365a, hsa-mir-655, hsa-mir-622, hsa-mir-449b, hsa-mir-575, hsa-mir-1286, hsa-mir-423, hsa-mir-3163, hsa-mir-520g, hsa-mir-221, hsa-mir-1266, hsa-mir-539, hsa-mir-1245a, hsa-mir-25

microRNA set: Aging
